Organism: Caenorhabditis elegans
Source: WormEnrichr library GO Biological Process AutoRIF Predicted zscore
Set type: genes predicted for the term from their co-expression with genes already linked to it

Genes (200):
aat-5, abts-3, acy-1, aex-3, amt-3, arcp-1, arrd-17, arrd-6, atln-2, bam-2, bug-1, C03H5.6, C26D10.6, C29H12.6, cab-1, cah-2, cal-4, camt-1, ccb-1, cdka-1, cest-19, cfi-1, cha-1, che-12, ckk-1,
ckr-2, clh-2, clip-1, cmk-1, cpna-5, daf-5, dgk-1, dgk-3, dgk-5, DH11.5, dlk-1, dmsr-1, dmsr-8, dop-1, dop-2, dop-5, dyc-1, dyn-1, eat-4, egl-10, egl-19, egl-2, egl-8, exc-7, exp-2,
F10E7.9, F19C6.3, F20D6.8, F21D12.3, F28E10.1, F32B5.7, F54E4.3, F54G2.1, flp-9, fmil-1, frm-3, frm-8, gar-2, gbb-1, gbb-2, gfrl-1, glb-24, glb-25, glc-3, gpa-7, gpcp-1, H01G02.3, H10E21.5, H11E01.3, hda-4,
hif-1, hlh-30, ida-1, ilcr-1, inx-1, jip-1, jnk-1, jph-1, K05F1.6, K09F5.6, kcc-2, kcnl-1, kcnl-2, kin-1, kin-2, kin-29, klp-4, kvs-3, lec-3, lev-10, lgc-39, lge-1, lim-9, lin-14, madd-4,
marc-5, mec-1, mfsd-6, mgl-3, mpz-1, nca-2, ncx-4, nep-11, nep-21, nep-26, nhr-1, nhr-40, nlg-1, nlp-13, nlp-14, nlp-8, npr-2, nrsn-1, nrx-1, nssp-70, olrn-1, pde-1, pde-3, pde-4, pdf-1,
pdfr-1, pef-1, pghm-1, pitp-1, plc-1, pll-1, prhg-1, ptl-1, ptp-1, ptp-3, qui-1, rab-3, rbf-1, rgs-6, rhgf-1, rpy-1, sad-1, sbt-1, seb-3, sem-4, shk-1, shl-1, sipa-1, slo-1, slo-2,
snt-3, snt-4, sol-1, srsy-2, sue-1, syd-1, syg-1, T12A7.2, T13H5.1, T28D6.4, T28D6.5, tag-180, tax-6, tbc-16, tmc-1, tom-1, tpa-1, trk-1, trp-2, twk-17, twk-2, tyra-3, unc-1, unc-10, unc-103,
unc-104, unc-13, unc-14, unc-18, unc-2, unc-36, unc-41, unc-43, unc-49, unc-53, unc-58, unc-64, unc-7, unc-73, unc-77, unc-79, unc-80, unc-9, VM106R.1, W05H12.1, Y54G2A.26, Y64G10A.7, ZC581.9, zfh-2, ZK265.7

Gene set: transforming growth factor beta receptor signaling pathway (GO:0007179)
